# protein phosphatase inhibitor activity

Organism: Aspergillus nidulans FGSC A4
Source: Gene Ontology annotations
Aspect: molecular function
Evidence codes: IBA biological aspect of ancestor; IEA electronic annotation

Binds to and stops, prevents or reduces the activity of a protein phosphatase.

Genes annotated directly (3):
- ANIA_08234 (PP1-complex regulatory subunit GLC8): enables, IBA; IEA
- ANIA_01383 (endosulfine family protein): enables, IBA
- ANIA_04169 (putative telomere silencing protein Zds1): enables, IBA

Further genes annotated to more specific terms (3):
ANIA_01400 ANIA_01382 ANIA_05708

Identifier: GO:0004864
Synonyms: phosphoprotein phosphatase inhibitor activity
Parent terms: is a phosphatase inhibitor activity; is a protein phosphatase regulator activity
Child terms with annotated genes: protein serine/threonine phosphatase inhibitor activity (3)
